# PMC7608835-aba3058 Table S3.xlsx-324 RING1B-FLI1 notH2Aub-Genes Containing RING1B EWSR1-FLI1 Peaks FLI1

Organism: Homo sapiens
Source: Enrichr library Rummagene transcription factors
Set type: gene sets mined from supplementary tables of open-access papers
Resource: https://rummagene.com/

Genes (255):
ADAMTS12, AFF1, AGBL4, AMOTL2, ANLN, APCDD1, ARHGAP15, ARHGAP42, ARHGEF7, ARID5B, ASIC2, ASTN1, ATP9A, ATXN7L1, B4GALT6, BAZ2B, BMPER, CACNG3, CADPS2, CAMK1D, CAPG, CAV1, CCNJL, CD1D, CDC42BPA,
CDH12, CDK14, CDK6, CDKAL1, CDKL5, CEP57, CER1, CFAP58, CHN2, CLIP1, CLMP, CNTN5, COPS6, CPA2, CRYBG3, CSGALNACT1, CSMD3, CSRNP3, CTSC, CYRIA, CYYR1, DCC, DIAPH3, DIP2B, DLG2,
DLGAP1, DNAI3, DOCK2, DROSHA, DYNC1I1, EFEMP1, ENC1, ERLIN2, ETV1, EXOC6B, F13A1, F2R, FAM184A, FASTKD2, FAT1, FBLN7, FCGRT, FEZF1, FILIP1, FNBP1, FNDC3B, FOCAD, FOXP1, FTO, GAB2,
GAB4, GADL1, GALNT10, GALNTL6, GAP43, GARIN4, GPC6, GPR155, GRIP1, GSTM4, GTF2H4, GUCY1A2, HSPA4L, HTT, IL1RAP, IL33, IL4R, INPP5F, IQGAP2, ITGB2, JAKMIP2, KALRN, KATNAL1, KCND2, KCNQ5,
KDM4C, KIF5C, LAMB3, LAMC1, LAMC2, LCP1, LEPROTL1, LGR5, LHFPL6, LINGO1, LINGO2, LIPI, LNPEP, LRCH3, LRFN2, LRFN5, LRP2BP, LRP6, LRRC8C, LRRC8D, LSAMP, MAGI1, MAGI2, MAGI3, MAML2,
MARCHF7, MATCAP2, MCTP1, MDH1B, ME1, MEGF10, METTL24, MGAT4C, MICU2, MLIP, MMP16, MRPL3, MYO10, MYOM2, NAA38, NALF1, NBEA, NCKAP1, NDUFV2, NELL2, NEUROD6, NLGN1, NRDC, NRIP1, NTM,
NTNG1, NWD1, OLFM3, OR51E2, OTOGL, PARPBP, PATJ, PCCA, PCLO, PDE6A, PDE8A, PDGFC, PHLPP1, PHTF2, PIK3C2G, PKHD1, PLCXD3, POU6F2, PPFIA2, PPP3CA, PRDM5, PRKN, PTPN14, QTMAN, RAPGEF5,
RASA3, RASGRF2, RBM11, RERE, RGL1, ROBO1, RP1, RPH3A, RPS7, RTKN2, SAG, SBF2, SBSPON, SCEL, SCFD2, SEMA3A, SEMA3C, SEMA3E, SEMA6D, SERPINB13, SGIP1, SH3PXD2A, SH3RF2, SHQ1, SLC10A7,
SLC24A3, SLC25A4, SLC35F1, SLC35F3, SLC38A2, SLX4IP, SORD, SOX5, SPATA6L, SPHKAP, SSBP2, SSH2, STAMBPL1, STARD13, STN1, STXBP4, SULF1, SYNDIG1, SYNE1, SYNPR, TBC1D15, TBL1XR1, TCF12, TCF4, TCP11L1,
TDRD1, TENM3, TLE4, TM4SF20, TMEM229A, TMTC2, TPRG1, TRDN, TRHDE, TRPS1, TTC21B, TTC29, UBC, UPP2, USH2A, VAX1, VMP1, VPS13A, WDR70, XKR4, XRCC1, ZDHHC20, ZDHHC3, ZFHX3, ZNF365,
ZNF423, ZNF438, ZNF704, ZNF804A, ZZZ3

Study: PMC7608835
